Transcription factor: ZNF850 (zinc finger protein 850)
Species: Homo sapiens
Database: ChEA3 tissue library, endocrine glands
Content: genes co-expressed with the factor in samples of this tissue

Co-expressed genes (300):
ZNF556, ZNF382, RP5-1000K24.2, HERC2P8, HERC2P5, C5orf63, HNRNPA1P54, ZNF793, ZNF419, MIR9-1HG, MPLKIP, SPN, RP11-333E13.4, RP4-569D19.5, MPV17L, ZBTB8B, AL354828.2, RP11-777J24.1, TMEM130, IGHVII-30-43, CDKL5, KLHL33, TCF23, IHO1, RNASEK-C17orf49,
ZNF843, THOC5, XKR4, RGMA, LRRC28, YIPF4, ZNF3, PGBD4, GABPB2, CDHR4, KLHL6, LRRC57, RP11-229P13.2, METTL2A, ATP1A4, MTCO1P2, MMACHC, ZC3H8, CNR2, NEUROD1, XPNPEP3, PEAK3, SLC35E3, RP11-515E23.1, SCLY,
SLC24A2, SPACA6, AP000860.2, C5AR1, BSND, AC009518.2, RP11-355I22.8, MICB, HNRNPMP2, RP11-427E4.1, OR1E3, SLC25A16, C16orf54, RP11-22C8.1, RP11-154D6.2, BECN1P2, RAB28P3, BUB3, TMEM266, AC156455.2, RP11-349A22.3, RP1-31B8.1, RP11-360A9.3, HNRNPDLP1, NOTCH2P1,
SHOX, CTD-2151A2.3, RP11-5O23.1, LACTBL1, RNF152, MTND4P8, MTND4P17, RP11-455J15.1, ZNF506, MTCYBP5, FAM90A16, RP11-474C8.3, RP11-228G3.1, MTCYBP20, AUNIP, CTD-2151A2.2, RBM11P1, OR5M14P, NPM1P40, OR10U1P, SLC4A1APP2, SFTPA3P, RP11-642E20.2, OR10J7P, OR11I1P,
RP1-43O17.2, TAAR2, RP11-486E2.1, AC062022.1, RP11-90K18.1, OR4K16P, NABP1, RP11-1217F2.18, AC152010.1, OR10AF1P, FKBP4P7, TRIM64C, LARP7P4, RP4-666O22.3, TSPAN10, FMO11P, RP11-45J1.1, OR6C75, PRDX4P1, RP11-72M10.8, OR51S1, RAB2B, ZNF527, RP4-800O15.3, RP4-724P12.1,
HMGB3P27, TFAP2D, DEFB110, HSFY1P1, RP3-406C18.1, BOLA3P2, RP11-638O6.1, RP11-304C12.4, RP11-313I2.6, RP11-618I10.2, PPIL6, OR3B1P, MTND3P7, MESTP2, OR51C4P, RP4-555N2.4, CHST12, CTD-2197M16.1, OR5AP1P, NEUROD2, MTND1P33, OR5M8, AP000438.4, HCFC2P1, RP11-378I6.3,
ZNF280B, RPS7P2, P2RX5-TAX1BP3, LL22NC03-123E1.5, SAGE3P, RP11-321L2.3, OR5M13P, RP11-790I12.3, RP11-342F21.1, RP11-388E23.4, CTB-47B8.4, RP11-286H14.1, RP4-552O12.1, BECN2, CYP2C44, OR5BN1P, RP11-506B6.5, CYCSP20, OR4C48P, HES3, DUX4L13, RP11-118H4.3, AC006326.3, OR11H2, LLPHP1,
RPL5P2, TCEA1P1, HMGN1P19, CYP2C58P, RP11-1137G4.5, RP11-500M10.1, RP11-468N14.10, KRTAP21-4P, AC092646.1, OR52E3P, MRGPRX4, AGGF1P4, OR5AL1, AC124944.4, RPF2P2, MTND6P8, MTND1P35, PIGCP2, RP11-164A6.1, RP11-93B21.1, OR4A42P, KRTAP4-6, CARS1P1, SLC6A18, OR6K6,
OR4A17P, AF238380.8, MTATP6P14, OR51F2, COX6CP3, RHBG, IFNA6, RP11-846F4.11, RP11-548K12.12, MTCO1P54, OR10J8P, AC062016.3, CYLC1, OR51V1, RP11-403N16.5, MTCO2P25, CTB-161J7.1, RP11-77B22.1, RP5-1024G6.9, RP11-702C7.2, RPS17P17, KRTAP21-3, RP11-432M8.17, APOOP2, MTBP,
OR51D1, DEFB121, RP4-591B8.3, RP11-632K21.7, OR5K4, SOCS5P1, RP13-977E11.1, RP11-185H22.1, ZNF66, ARL2BPP10, KLF3P2, NANOGP3, RP11-768G3.1, RP11-617O8.1, MTCO3P10, CTD-2057J6.1, FAM221A, RP11-497J7.1, CTA-369K23.1, OR51A4, OR52A1, OR2G2, CBX3P8, RP11-344N17.11, UBFD1P1,
METTL16, OR5I1, CTC-320C6.1, OR7E97P, MTND6P17, OR5BD1P, AC104843.4, VN1R8P, RP11-157E21.3, PAICSP7, RP11-137F15.1, ACTR6P1, RPL9P15, OR9G9, OR7E18P, RP11-247I13.6, IGHVIII-44, OR4Q2, MARK2P10, RP11-113D6.9, SERBP1P4, RP11-486M3.2, RP11-441A11.1, AC236040.1, OR5AS1,
RP11-48L13.1, HNRNPDLP3, HMGB3P8, RP11-322A17.3, MYO18A, SHH, AC005178.1, KRTAP8-1, RP3-419C19.3, OR51H2P, RP11-1267H10.1, RP11-272G22.3, RP11-179H18.8, CUL4AP1, OR4P4, IFNA17, OR4E1, RP11-157E21.2, DUSP21, SLC16A14P1, RP3-474G15.1, RP11-361A21.3, OR6C71P, AGGF1P9, OR5AP2
